Organism: Arabidopsis thaliana
Source: Gene Ontology annotations
Aspect: biological process
Evidence codes: IEA electronic annotation

Genes annotated directly (3):
- PHT3;1 (phosphate transporter 3;1): involved in, IEA
- PHT3;2 (phosphate transporter 3;2): involved in, IEA
- PHT3;3 (phosphate transporter 3;3): involved in, IEA

GO term: mitochondrial phosphate ion transmembrane transport
The process in which a phosphate ion is transported across a mitochondrial membrane, into or out of the mitochondrion.
Identifier: GO:1990547
Parent terms: is a phosphate ion transmembrane transport
